Organism: Mus musculus
Source: miEAA, GO Annotations indirect mature

microRNAs (1):
mmu-miR-124-3p

microRNA set: substrate localization to autophagosome (GO:0061753)
